Relations of Homo sapiens LRRN4CL in curated interaction databases, through Pathway Commons

LRRN4CL interacts with ARL8B (BioGRID) [PMID 33961781]; ATP12A (BioGRID) [PMID 33961781]; ATP1A3 (BioGRID) [PMID 33961781]; ATP6V1H (BioGRID) [PMID 33961781]; AUP1 (BioGRID) [PMID 33961781]; BTAF1 (BioGRID) [PMID 33961781]; C17orf75 (BioGRID) [PMID 33961781]; CADM4 (BioGRID) [PMID 33961781]; CDS2 (BioGRID) [PMID 33961781]; CHCHD6 (BioGRID) [PMID 33961781]; CLPTM1 (BioGRID) [PMID 33961781]; CTNNA2 (BioGRID) [PMID 33961781]; CTPS2 (BioGRID) [PMID 33961781]; EPHA1 (BioGRID) [PMID 33961781]; ERGIC1 (BioGRID) [PMID 33961781]; FASTKD1 (BioGRID) [PMID 33961781]; GHITM (BioGRID) [PMID 33961781]; GLS (BioGRID) [PMID 33961781]; GLT8D1 (BioGRID) [PMID 33961781]; GPAT4 (BioGRID) [PMID 33961781]; HEATR6 (BioGRID) [PMID 33961781]; HSPA13 (BioGRID) [PMID 33961781]; IMMT (BioGRID) [PMID 33961781]; ITFG1 (BioGRID) [PMID 33961781]; ITM2B (BioGRID) [PMID 33961781].
LRRN4CL interacts with LPGAT1 (BioGRID) [PMID 33961781]; LRFN1 (BioGRID) [PMID 33961781]; MAP2K2 (BioGRID) [PMID 33961781]; MBOAT7 (BioGRID) [PMID 33961781]; MMP14 (BioGRID) [PMID 33961781]; MTX2 (BioGRID) [PMID 33961781]; MYCBP2 (BioGRID) [PMID 33961781]; NFXL1 (BioGRID) [PMID 33961781]; OCLN (BioGRID) [PMID 33961781]; ORC4 (BioGRID) [PMID 33961781]; PCDH1 (BioGRID) [PMID 33961781]; PEX3 (BioGRID) [PMID 33961781]; PIGG (BioGRID) [PMID 33961781]; PODXL2 (BioGRID) [PMID 33961781]; SAMM50 (BioGRID) [PMID 33961781]; SEC61A2 (BioGRID) [PMID 33961781]; SEMA4C (BioGRID) [PMID 33961781]; SEZ6L2 (BioGRID) [PMID 33961781]; SFXN2 (BioGRID) [PMID 33961781]; SFXN3 (BioGRID) [PMID 33961781]; SGPL1 (BioGRID) [PMID 33961781]; SGPP1 (BioGRID) [PMID 33961781]; SLC25A15 (BioGRID) [PMID 33961781]; SLC25A4 (BioGRID) [PMID 33961781]; SLC25A6 (BioGRID) [PMID 33961781].
LRRN4CL interacts with SLC39A11 (BioGRID) [PMID 33961781]; SLCO4A1 (BioGRID) [PMID 33961781]; SOAT1 (BioGRID) [PMID 33961781]; SPRYD3 (BioGRID) [PMID 33961781]; SRPK2 (IntAct/BioGRID) [PMID 23602568]; SRPRA (BioGRID) [PMID 33961781]; TCAF2 (BioGRID) [PMID 33961781]; TM9SF3 (BioGRID) [PMID 33961781]; TNFSF9 (BioGRID) [PMID 33961781]; TRIM67 (BioGRID) [PMID 36215168]; TUBA1A (BioGRID) [PMID 33961781]; WDR11 (BioGRID) [PMID 33961781].